# HTT

Organism: Homo sapiens
Source: Enrichr library Transcription Factor PPIs
Set type: proteins that physically interact with the named protein or belong to its complex

Genes (293):
ACADL, AKT1, ALDOA, ALDOC, ALPL, AMFR, AMPD1, AMPH, AOC3, AP2A2, ARFGAP3, ASPH, ATG12, ATG16L1, ATG5, ATP5F1D, ATP5PO, AXIN1, BASP1, BCAP31, BCL11B, BTRC, CA4, CACNA2D1, CASP1,
CASP3, CASP6, CAVIN1, CBS, CCDC126, CCT6A, CCT8, CD36, CD59, CDH13, CDK5, CENPV, CEP126, CHCHD2, CHCHD3, CHD3, CKM, CLTC, CMC1, CNP, CNTN1, COX5A, COX5B, COX6A1, COX6B1,
COX6C, CPS1, CPT1B, CREBBP, CRMP1, CTBP1, CTNNB1, CUL2, CYC1, DCTN1, DDB1, DIRAS2, DLAT, DLD, DLG4, DLST, DNAJA1, DNAJB1, DNALI1, DPPA4, DPYSL2, DUSP10, DYNC1H1, ECH1, EEF1D,
EGFR, EIF2AK2, ELP1, ENO1, ENO3, EPB41, EPB41L1, EPM2A, ERCC6L, ETFB, ETV4, EVL, EZH2, F8A1, FBN2, FEM1B, FEZ1, FICD, FOXP1, FPR2, FTL, GAPDH, GARIN1B, GFAP, GGA2,
GIT1, GNAO1, GNAZ, GNB1, GOLPH3L, GPM6A, GPRASP2, GRB2, GRM1, H2AP, H3C10, H3C4, HADHA, HAP1, HBS1L, HEY2, HEYL, HIP1, HIP1R, HMG20A, HMGA1, HNRNPC, HOXC11, HOXC4, HSD17B10,
HSP90AB1, HSPA1B, HSPA8, IFT20, IKBKB, IKBKG, IMMT, ING5, ITPR1, JPH2, KAT2B, LDHA, LDHAL6A, LDHB, LSAMP, LUC7L2, MAGEA3, MAGEB18, MAGEB6, MAGEE1, MAP1LC3A, MAP1LC3B, MAP3K10, MBD1, MBD4,
MDH1, MED21, MED31, MEOX1, MIPEP, MOG, MRFAP1, MRFAP1L1, MRPL11, MT-CO2, MT-CO3, MTSS1, MTX1, NBR1, NCOR1, NDUFA13, NDUFA8, NDUFA9, NDUFB10, NDUFB9, NDUFS1, NDUFS3, NDUFS5, NDUFV2, NEGR1,
NEUROD1, NHLRC1, NME4, NPTN, NTM, NUP58, OPCML, OPTN, OSTF1, PACSIN1, PAK2, PALM, PDK2, PEX11B, PFN2, PHB2, PIAS1, PIAS4, PIK3R1, PLIN4, PLP1, PPP2CA, PRKACA, PRNP, PRPF40A,
PRPF40B, PSMB7, PSMC2, PSMC5, PTGES2, RAB3D, RABGEF1, RAC1, RACK1, RASA1, RCN2, REST, RNF20, RPL4, SAP30, SEPTIN7, SETD2, SFXN3, SGK1, SGK2, SGK3, SH3GL3, SH3GLB1, SIAH1, SIN3A,
SIRPA, SLC1A2, SLC25A11, SLC25A12, SLC25A3, SLC6A1, SNAP25, SP1, SPAG1, SPART, SQSTM1, SRP9, STIP1, STX1A, STX1B, STXBP1, SUMO1, SUZ12, SYMPK, SYN1, SYP, SYT1, SYT2, SYVN1, TACC1,
TAF4, TBP, TCERG1, TGM2, THY1, TM4SF19, TOLLIP, TP53, TPM1, TPP1, TPR, TRAF6, TRAFD1, TRIP10, TTC23, TUBA1A, TUBB, UBAC1, UBC, UBE2E3, UBE2K, UBQLN1, UPF3A, UQCRC1, UQCRC2,
UQCRH, USP8, USP9X, UTP14A, VCP, VDAC1, VDAC2, VDAC3, WDFY3, XAGE3, XRCC6, YWHAG, ZDHHC17, ZFC3H1, ZFYVE19, ZMAT2, ZNF451, ZNF655
